Organism: Homo sapiens
Source: ChEA3, Enrichr query co-occurrence library
Content: the 300 genes that most often appear with the factor in gene lists submitted for enrichment analysis

Co-occurring genes (298):
PXDN, TINAGL1, DLEC1, EGR1, BHLHE40, DLX1, MRTFA, AURKB, DPYSL2, HOOK2, LPAR1, NR2F2, PTP4A3, NCOA3, NELL2, DDR2, PLPPR3, NR4A2, CYP26B1, LRIG1, CHD6, CACNA1A, EGR3, KLF4, FOS,
PDE2A, MN1, CCND2, DLX2, VSIG2, HOOK1, EGR2, LOXL2, ADAMTS1, LHX2, SGK1, ID3, ANK1, JUN, SERPINB8, DUSP6, NPRL3, INHBB, CXCL10, BCL11B, CD34, KIT, AKAP12, CCN1, EBF1,
SMIM29, ZBTB16, FST, SPRY4, BCL11A, BDNF, MCAM, MAFB, MECOM, ENC1, TBX3, FOSB, IGFBP3, PDGFRA, NPPC, PLPP3, TGFBI, ATF3, THBD, CXCL12, CXCL14, SFRP1, OSER1, SOX4, CPA4,
EDNRB, CYP1B1, SHANK3, CDKN1A, NFIB, COL1A1, MEIS2, TNC, NDRG1, SULF2, COL4A2, PCDH17, MLF2, CELSR1, NTRK2, BASP1, COL4A1, DUSP12, IGFBP5, DYSF, MGLL, EBF3, PRSS23, EPAS1, S1PR1,
RAP1GAP, TIMP3, SYNPO, COL5A1, IGF1, ETS1, GAS7, SOX9, HIC1, LGALSL, NGFR, PKN1, NPTX1, PGF, POLR2D, VWF, CRYM, MGP, GATA2, EBF2, GAD1, VCAN, ALDH1A2, SLIT1, NR4A1,
CXXC1, PTGS1, SOX17, NR2F1, NR5A2, NRXN2, RUNX1T1, CDH13, FZD9, DPYSL3, PCDH1, ABCA1, FSCN1, NRP1, FN1, THBS1, TAC1, CCND1, EGLN3, SEMA6B, NR4A3, MSX1, HEY1, ACKR3, PDGFB,
SLIT2, PLXND1, NAV2, FADS1, ITM2C, SGK3, GDF15, NPTX2, MEST, FGFR1, DUSP4, SOCS3, HHAT, HLX, ID1, TGM2, FGFR3, PPARG, PDK4, RORA, GADD45B, NFIX, NFIA, RGMA, FHL2,
PCDHB16, ALDH1A3, COL12A1, EMP1, CCN2, SATB2, CADPS2, FOXC1, COLEC11, DDIT4, CRIP2, CD200, IGF2, MAF, MEF2C, NRN1, S100G, SOX18, GBX2, ANGPTL4, RGS16, COL15A1, ITGA9, PCDH19, NOL3,
LDB2, CCL2, ARL4C, TNS1, PRRX1, HECA, FOSL2, ZFHX3, LPL, IRX3, GJA1, SOCS2, IGFBP6, EFNA2, SULF1, DLGAP2, ENPP2, IGFBP4, TBX15, FLT1, FBLN2, CDKN1C, KDR, ALPL, SERPINE1,
PLXNA2, CHST1, LEF1, KALRN, LAMC2, PENK, COL18A1, SOX7, MAFF, ASS1, CUX2, PCDH8, BMP7, EGFL7, TOX, PCDH7, CAV1, ADM, PRDM1, KCTD12, JUNB, FBN1, DCLK1, HSPG2, ADAM19,
NID1, PMEPA1, PPP1R16B, ADCY1, CA4, DUSP5, FANCA, TGFB2, FLRT2, EDN1, PREX2, CHEK2, ESAM, GRB10, C1QTNF1, BMP4, KIF26B, CYGB, BMP6, DLL1, PRDM16, POU3F1, SOX11, NEURL1B, LMO2,
PAX6, DDAH1, FLI1, LOXL1, BCL6, THBS2, PLXNA4, OLFM1, TIE1, COL1A2, SHANK2, ADRA2A, CXCR4, AQP1, CRLF1, AHNAK, PROM1, SLC6A2, NUAK1, ID4, PLK2, APCDD1, VIM

Transcription factor: LHX6 (LIM homeobox 6)
